Cell type: Dendritic cell, Lung, Lung Adenocarcinoma
Species: Homo sapiens
Database: CellMarker 2.0
Cell Ontology: CL:0000451
Papers: Single-cell RNA sequencing reveals heterogeneous tumor and immune cell populations in early-stage lung adenocarcinomas harboring EGFR mutations. Oncogene 2020 (PMID 33144684) | Landscape and dynamics of single tumor and immune cells in early and advanced-stage lung adenocarcinoma. Clinical and translational medicine 2021 (PMID 33783985)
Tissue: Lung
Condition: Lung Adenocarcinoma

Marker genes (10):
- CCL17 (C-C motif chemokine ligand 17): experiment (PMID 33144684)
- DUSP4 (dual specificity phosphatase 4): review (PMID 33783985)
- CLEC9A (C-type lectin domain containing 9A): review (PMID 33783985)
- ITGAE (integrin subunit alpha E): reported as CD103; experiment (PMID 33144684)
- CD1C (CD1c molecule): experiment (PMID 33144684)
- CD1A (CD1a molecule): experiment (PMID 33144684)
- CD207 (CD207 molecule): experiment (PMID 33144684)
- IL3RA (interleukin 3 receptor subunit alpha): reported as CD123; experiment (PMID 33144684)
- HLA-DQ: experiment (PMID 33144684)
- CCL22 (C-C motif chemokine ligand 22): experiment (PMID 33144684)
